Neocamarosporium betae: curated Gene Ontology annotations
Source: UniProt-GOA
Evidence codes: EXP inferred from experiment; IDA direct assay; ISS sequence or structural similarity

(2E,6E)-farnesyl diphosphate synthase activity (molecular function, GO:0004337)
- GGS (Geranylgeranyl pyrophosphate synthase): enables, ISS

aphidicolan-16 beta-ol synthase activity (molecular function, GO:0046567)
- ACS (Aphidicolan-16-beta-ol synthase): enables, IDA PMID:11457369

dimethylallyltranstransferase activity (molecular function, GO:0004161)
- GGS: enables, ISS

geranylfarnesyl diphosphate synthase activity (molecular function, GO:0044687)
- btcA (Sesterterpene synthase btcA): enables, EXP PMID:29185768

geranylgeranyl diphosphate synthase activity (molecular function, GO:0004311)
- GGS: enables, ISS
- btcA: enables, EXP PMID:29185768

syn-copalyl diphosphate synthase activity (molecular function, GO:0051498)
- ACS: enables, IDA PMID:11457369

geranylgeranyl diphosphate metabolic process (biological process, GO:0033385)
- ACS: involved in, IDA PMID:11457369

terpene biosynthetic process (biological process, GO:0046246)
- ACS: involved in, IDA PMID:11457369
